# Kidney Failure, Acute

Organism: Homo sapiens
Source: DisGeNET, all sources
Class: Disease or Syndrome

Score 0.3 or more (101):
- ATP5F1B (ATP synthase F1 subunit beta)
- ALB (albumin)
- CST3 (cystatin C)
- EPO (erythropoietin)
- HMOX1 (heme oxygenase 1)
- IL6 (interleukin 6)
- IL10 (interleukin 10)
- LCN2 (lipocalin 2)
- NFE2L2 (NFE2 like bZIP transcription factor 2)
- TLR4 (toll like receptor 4)
- TNF (tumor necrosis factor)
- TP53 (tumor protein p53)
- VEGFA (vascular endothelial growth factor A)
- HAVCR1 (hepatitis A virus cellular receptor 1)
- SIRT1 (sirtuin 1)
- HP (haptoglobin)
- EDN1 (endothelin 1)
- IGF1 (insulin like growth factor 1)
- TLR2 (toll like receptor 2)
- B2M (beta-2-microglobulin)
- GFER (growth factor, augmenter of liver regeneration)
- SPP1 (secreted phosphoprotein 1)
- TTR (transthyretin)
- SLC22A12 (solute carrier family 22 member 12)
- AVP (arginine vasopressin)
- EGFR (epidermal growth factor receptor)
- PPARG (peroxisome proliferator activated receptor gamma)
- TNFRSF12A (TNF receptor superfamily member 12A)
- NQO1 (NAD(P)H quinone dehydrogenase 1)
- KLK1 (kallikrein 1)
- MPO (myeloperoxidase)
- NOS3 (nitric oxide synthase 3)
- TGFB1 (transforming growth factor beta 1)
- G6PD (glucose-6-phosphate dehydrogenase)
- GSK3B (glycogen synthase kinase 3 beta)
- HSPA1A (heat shock protein family A (Hsp70) member 1A)
- LRP2 (LDL receptor related protein 2)
- TFF3 (trefoil factor 3)
- MIR140 (microRNA 140)
- MIR192 (microRNA 192)
- AMBP (alpha-1-microglobulin/bikunin precursor)
- BAX (BCL2 associated X, apoptosis regulator)
- C3 (complement C3)
- CD44 (CD44 molecule (IN blood group))
- CLU (clusterin)
- EPHX2 (epoxide hydrolase 2)
- GAS6 (growth arrest specific 6)
- GSTA1 (glutathione S-transferase alpha 1)
- NOS2 (nitric oxide synthase 2)
- SERPINA1 (serpin family A member 1)
- PLG (plasminogen)
- POMC (proopiomelanocortin)
- SOD1 (superoxide dismutase 1)
- FSTL1 (follistatin like 1)
- IL20 (interleukin 20)
- MIR10A (microRNA 10a)
- A2M (alpha-2-macroglobulin)
- AFM (afamin)
- AHSG (alpha 2-HS glycoprotein)
- BDKRB2 (bradykinin receptor B2)
- CCR5 (C-C motif chemokine receptor 5)
- CP (ceruloplasmin)
- CYP2C19 (cytochrome P450 family 2 subfamily C member 19)
- CYP2C9 (cytochrome P450 family 2 subfamily C member 9)
- CYP2D6 (cytochrome P450 family 2 subfamily D member 6 (gene/pseudogene))
- HBEGF (heparin binding EGF like growth factor)
- GC (GC vitamin D binding protein)
- GSTM2 (glutathione S-transferase mu 2)
- GSTP1 (glutathione S-transferase pi 1)
- HBG2 (hemoglobin subunit gamma 2)
- HEXB (hexosaminidase subunit beta)
- HPX (hemopexin)
- IFNA2 (interferon alpha 2)
- IGFBP1 (insulin like growth factor binding protein 1)
- INS (insulin)
- KNG1 (kininogen 1)
- MTHFR (methylenetetrahydrofolate reductase)
- NFKB1 (nuclear factor kappa B subunit 1)
- NPPA (natriuretic peptide A)
- ORM1 (orosomucoid 1)
- SLC11A1 (solute carrier family 11 member 1)
- TF (transferrin)
- RAPGEF3 (Rap guanine nucleotide exchange factor 3)
- GPNMB (glycoprotein nmb)
- UGT1A9 (UDP glucuronosyltransferase family 1 member A9)
- UGT1A1 (UDP glucuronosyltransferase family 1 member A1)
- AMN (amnion associated transmembrane protein)
- SLC22A24 (solute carrier family 22 member 24)
- UOX (urate oxidase (pseudogene))
- MIRLET7I (microRNA let-7i)
- MIR122 (microRNA 122)
- MIR143 (microRNA 143)
- MIR148A (microRNA 148a)
- MIR215 (microRNA 215)
- MIR23A (microRNA 23a)
- MIR25 (microRNA 25)
- MIR30A (microRNA 30a)
- MIR30D (microRNA 30d)
- MIR99A (microRNA 99a)
- MIR146B (microRNA 146b)
- OCLN (occludin)

Score 0.1 to 0.3 (21):
- MIR26A1 (microRNA 26a-1)
- AGT (angiotensinogen)
- CASP3 (caspase 3)
- CDKN2A (cyclin dependent kinase inhibitor 2A)
- CRP (C-reactive protein)
- ACE (angiotensin I converting enzyme)
- FABP1 (fatty acid binding protein 1)
- GABPA (GA binding protein transcription factor subunit alpha)
- HIF1A (hypoxia inducible factor 1 subunit alpha)
- IGFBP7 (insulin like growth factor binding protein 7)
- IL18 (interleukin 18)
- REN (renin)
- CCL2 (C-C motif chemokine ligand 2)
- SLC5A2 (solute carrier family 5 member 2)
- TIMP2 (TIMP metallopeptidase inhibitor 2)
- FGF23 (fibroblast growth factor 23)
- KL (klotho)
- RAPGEF5 (Rap guanine nucleotide exchange factor 5)
- LRSAM1 (leucine rich repeat and sterile alpha motif containing 1)
- BTBD8 (BTB domain containing 8)
- MIR21 (microRNA 21)

Score below 0.1, mostly text-mined (704):
BCL2, MB, SIRT3, CC2D1A, MAPK14, IL17A, SERPINA5, MAPK1, PTEN, STAT3, RIPK3, NOX4, NLRP3, ATM, CRK, HGF, IFNG, NAGLU, SCN7A, AIMP2, GRAP2, AHSA1, RNF19A, POLDIP2, NBAS,
SLC2A9, CD5L, CTNNB1, IL1B, CXCL8, MDM2, MMP2, PIK3CB, TWIST1, PPARGC1A, PADI4, AGTR1, SERPINC1, AZU1, BMI1, CFH, HMGB1, MDK, PIK3CA, PIK3CD, PIK3CG, PTGS2, CXCL12, UCP2, UMOD,
MSC, HDAC6, HAMP, PINK1, NRK, ANGPT2, AQP1, CYP3A4, DPP4, ATN1, F2, GRN, HSPA4, LGALS3, MT-CO2, NPM1, PENK, MAPK3, DDI2, SELE, SOX9, AOC3, RIPK1, TNFSF12, SELENBP1,
GDF15, DNM1L, OGA, SGSM3, TLR9, MIOX, MLKL, TNFSF12-TNFSF13, COMMD3-BMI1, MTCO2P12, APOE, AQP2, ATF3, CDK4, CHI3L1, COMT, CPT2, CSF2, DECR1, EPOR, HARS1, HPRT1, JAK2, LCN1, SMAD3,
MIF, NR3C2, MMP7, NHS, TNFRSF11B, SERPINE1, PCNA, PPID, PTH, RRBP1, SDC1, SRSF5, SFTPD, SHBG, TYR, VIM, PROM1, HGS, SLC33A1, SLC22A6, SLC22A8, KEAP1, PPIF, HPSE, ADAMTS13,
CCHCR1, GSDMD, MINDY4, IL33, SLCO6A1, GSTK1, MALAT1, MIR155, MIR182, MIR210, MIR494, PGR-AS1, ABO, ACTB, ADM, PARP1, AKT1, ARSA, CFB, BMP7, C5AR1, CAD, CAT, CAV2, RUNX1T1,
CD69, CD74, CDK2, CDK9, LTB4R, CNR2, CRMP1, CSF3, CYBB, CYP3A5, DDT, DMP1, ELANE, EPHB2, STX2, EZH2, F3, F8, FABP4, FOXO3, MTOR, FTH1, GCG, GJB1, GOT2,
CXCL1, GTF2H1, GTS, HDLBP, HSPA1B, HSPA5, TNC, IGFBP2, IL2, IL4, LBP, MMP9, MYC, NOTCH1, PRKN, PCSK1, PDK4, SERPINA4, PPARA, PRKAA1, PRKAA2, PRKAB1, MAPK8, PVT1, SELP,
SLPI, SOD2, MAP3K7, TBX3, THBD, NR2C2, TRPM2, UTRN, BEST1, SLBP, DENR, SQSTM1, MBD2, STAM2, AKR1A1, SEMA3A, YAP1, POSTN, KHDRBS1, SLC2A6, CBX7, DAPK2, NUP62, PANX1, DKK3,
HPGDS, SETD2, HEBP1, TMED7, DCTN4, MTFP1, SIRT6, GDE1, TRPM7, BMAL2, CXCL16, PTGES2, COL18A1, NLRC5, NEAT1, TICAM2, MIR145, MIR205, MIR223, MIR423, MIR668, TMED7-TICAM2, H3P10, SERPINA3, ABL1,
ACHE, ADAM10, ADCYAP1, ADK, ADRB2, AFP, ALOX5, ANXA1, APCS, APP, APRT, FAS, AQP5, ARG2, ARR3, ARRB2, ATF4, ATIC, ATP12A, ATP4A, BACH1, BCHE, BCL3, BCR, BMP2,
BNIP3, BRCA1, BRAF, BSG, BUB1, TSPO, VPS51, CA1, CALCR, CASP1, CASP4, CASP9, CASR, RUNX1, CD80, CD38, ENTPD1, CD40, CD47, CDH5, CDKN2B, CENPC, CETP, CHRM3, CHRNA4,
ACKR2, ABCC2, SLC31A1, MAP3K8, COX8A, CPB1, CPOX, CRYGD, CRYZ, VCAN, CTLA4, CTSD, CXADR, CYBA, CYLD, CYP2B6, DAXX, DCN, DNASE1, DNMT1, DPEP1, TSC22D3, DSPP, DUSP7, E2F1,
ECE1, EGF, MEGF8, SLC29A1, ESRRA, ETV4, F2RL1, F10, FABP3, ACSL4, FBN2, FGF2, FGF10, FOXM1, FLT1, FN1, FOS, FOSB, FPR2, FYB1, GATA2, GEM, GJA1, GLP1R, GPT,
GPX1, GPX4, NR3C1, GSN, HDAC2, HLA-DRB1, HMGCR, HMOX2, AGFG1, HRG, HSF1, HSPA8, ID1, IDH1, IFI27, IFNA1, IFNA13, IGF1R, IGFBP3, IGFBP4, CCN1, IL2RA, IL2RG, CXCR2, IL13,
IDO1, INSRR, IRF2, ISG20, ITGAM, ITGB2, JUN, JUNB, JUND, KCNJ4, KCNJ11, KHK, LCP2, SH2D1A, SMAD2, SMAD7, MAP2, MBL2, MDM4, MEP1B, MFAP1, MFGE8, MMP19, MTAP, MTTP,
MTX1, MUC1, MYD88, NBN, NFKBIA, NOTCH3, P2RX1, P2RX3, P2RX4, P2RX5, P2RX7, P2RY1, P2RY2, PAEP, PCK2, PCYT1A, PDCD1, PF4, PGF, ABCB1, PIK3C3, PLA2G1B, PLXNA2, PNMT, PON1,
POR, POU2F2, PRB3, SRGN, PRKAR1A, PRKCA, MAP2K3, MAP2K7, EIF2AK2, PSMD9, PTX3, RARB, KDM5A, RBP4, REG1A, RELA, RENBP, RFC2, TRIM27, RORA, ROS1, RPS19, S100A8, S100A10, S100A12,
ACSM3, CCL5, CCL20, SETMAR, SRSF7, SLC5A1, SLC9A3, SLC12A2, SLC22A2, SMARCA4, SMPD1, SNAI1, SPG7, SPINT1, ST2, ST14, SYK, SYT1, TBX1, TBX2, TCF4, HNF1A, HNF1B, TCF7, TCF7L2,
TCF21, TCP1, PRDX2, TFAM, NR2F2, TGFBR2, THBS1, TLR1, TMSB4X, TNFAIP6, TNNI3, TNNT1, TP53BP2, TPI1, TRAF6, TRPC6, TSC1, TSG101, HIRA, UCP1, UGCG, VDR, VEGFC, VIL1, TRPV1,
VWF, XBP1, XIST, XK, YWHAZ, NPHS2, PAX8, CXCR4, ARHGEF5, KMT2D, AAAS, RASAL1, CUL3, IKBKG, APOL1, KMO, BECN1, RAB11A, IL36R, IL18R1, NR1I2, VNN1, TIMELESS, SOCS3, PRC1,
P2RX6, OSMR, XPR1, KLF4, TRIP13, NHERF1, COX5A, NTN1, ABCG2, PRDX6, PPP6R2, SLK, ATG13, NR1I3, DMTF1, PDCD6IP, IL18BP, HUWE1, ATP6AP2, TRIM13, EIF1, CNPY2, NOD1, HYOU1, ATG7,
ZNRD2, TXNIP, DCTN6, NFAT5, NES, GADD45G, MAGED2, PRDX3, METAP2, IL24, KIF3A, KAT7, RASSF1, CRIPTOP6, VASH1, NLRP1, P2RX2, MPRIP, JMJD6, SIK3, SIRT5, TRAM1, QPRT, CABIN1, DDAH2,
DIANPH, SOSTDC1, APPL1, CLEC4E, FGF21, GREM1, NOX1, BBC3, IL17B, TNFRSF21, PDCD4, TOR2A, DLL1, COMMD5, HIPK2, IL19, DNTTIP2, SLC25A37, ISYNA1, VTA1, SIRT7, IL17D, A4GALT, TREM1, WNT4,
TUG1, ATG16L1, TMEM33, SLC47A1, PPP6R3, MEG3, NHP2, NLRP2, MYDGF, RETN, PNPLA2, PELI1, SLC12A5, PREX1, MRTFA, USP36, METTL14, SUGP1, ACE2, IGAN1, SRR, TNMD, NOD2, GORASP1, DEPTOR,
P2RY12, WNK1, FTO, CRELD2, CORO7, C1orf54, JADE1, SCUBE1, CDK5RAP3, PPP1R2C, SESN2, JAM3, KAT8, NT5C1A, HAVCR2, ORAI1, SIGLEC12, CREB3L1, PRDM6, CGAS, OMA1, LRG1, TWIST2, PPARGC1B, SIRPA,
IL34, CREB3L4, HJV, PLB1, C16orf82, HFM1, DDX53, NLRP6, IL27, GCSAM, COPD, OR10A4, HCAR2, STING1, RTL1, MAP3K15, LINC01194, MIR107, MIR126, MIR146A, MIR15A, MIR187, MIR188, MIR191, MIR199A1,
MIR199A2, MIR19B1, MIR200C, MIR204, MIR214, MIR22, MIR26B, MIR27B, MIR301A, MIR30B, MIR17HG, CRNDE, LINC00520, CXADRP1, MIR590, POTEF, HOTAIR, PRINS, MFT2, MIR1247, AAA1, P2RX5-TAX1BP3, MIR4640, LINC-ROR, COMETT,
MGAT3-AS1, PERCC1, CERNA3, H3P23

UMLS: C0022660
